import into nucleus
Canis lupus familiaris, Gene Ontology annotations

The directed movement of substances into the nucleus.

Identifier: GO:0051170
Synonyms: nuclear import; nuclear translocation
Parent terms: is a nucleocytoplasmic transport
Child terms with annotated genes: RNA import into nucleus (3); protein import into nucleus (74)
Aspect: biological process
Evidence codes: IEA electronic annotation

Genes annotated directly (3):
- CDAN1 (codanin 1): involved in, IEA
- CDKN1A (cyclin dependent kinase inhibitor 1A): involved in, IEA
- HTATIP2 (HIV-1 Tat interactive protein 2): involved in, IEA

Further genes annotated to more specific terms (74):
A0A8I3MM34, A0A8I3MZE1, A0A8I3N3J2, A0A8I3N554, A0A8I3NXY6, A0A8I3PQB1, AKIRIN2, APPL1, APPL2, ATF2, BCL3, CSE1L, E2F3, EIF4ENIF1, FAM53A, FAM53B, FAM53C, GPN3, HEATR3, HIKESHI, IPO11, IPO13, IPO4, IPO5, IPO7,
IPO8, IPO9, KPNA1, KPNA3, KPNA4, KPNA5, KPNA6, KPNA7, KPNB1, LOC119866208, LOC119867725, LOC609753, NOTCH1, NUP107, NUP133, NUP153, NUP155, NUP160, NUP188, NUP214, NUP35, NUP50, NUP54, NUP62, NUP62CL,
NUP85, NUP88, NUP93, NUP98, NUTF2, POM121C, PRICKLE1, PTTG1IP, RAN, RANBP2, RANGRF, RPAIN, SEC13, SIRT6, SNUPN, SPRN, STAT3, STK3, TERT, TNPO1, TNPO2, TNPO3, TPR, TRAF3IP2
